Disease: COACH syndrome
Species: Xenopus tropicalis
Database: Alliance of Genome Resources disease annotations
Description: A syndrome characterized by autosomal recessive inheritance of cerebellar vermis hypo/aplasia, oligophrenia, ataxia, ocular coloboma, and hepatic fibrosis that has material basis in homozygous or compound heterozygous mutation in one of 3 genes (TMEM67, CC2D2A, RPGRIP1L).
Identifier: DOID:0111589
Synonyms: cerebellar vermis hypo-aplasia, oligophrenia, ataxia congenital, coloboma, and hepatic fibrosis; cerebellar vermis hypo-aplasia, oligophrenia, congenital ataxia, ocular coloboma, and hepatic fibrosis; Gentile syndrome; Joubert syndrome with congenital hepatic fibrosis; Joubert syndrome with hepatic defect; JS-H
Parent terms: is a autosomal recessive disease; is a coloboma; is a cholestasis; is a syndrome; is a liver disease; is a Ataxia; is a Multiple Abnormalities
Evidence codes: IEA electronic annotation

Associated genes (3):
- cc2d2a (coiled-coil and C2 domain containing 2A): implicated via orthology, IEA based on CC2D2A (Hsa)
- rpgrip1l (RPGRIP1-like): implicated via orthology, IEA based on RPGRIP1L (Hsa)
- tmem67 (transmembrane protein 67): implicated via orthology, IEA based on TMEM67 (Hsa)
